Gene class: Aggresome (subcellular location)
Species: Homo sapiens
Database: Human Protein Atlas

Genes (19):
- FNDC4 (fibronectin type III domain containing 4)
- ENTREP2 (endosomal transmembrane epsin interactor 2)
- CLCA4 (chloride channel accessory 4)
- EDEM1 (ER degradation enhancing alpha-mannosidase like protein 1)
- IRS2 (insulin receptor substrate 2)
- C1orf53 (chromosome 1 open reading frame 53)
- DVL2 (dishevelled segment polarity protein 2)
- FNDC11 (fibronectin type III domain containing 11)
- HEY2 (hes related family bHLH transcription factor with YRPW motif 2)
- PRPF40B (pre-mRNA processing factor 40B)
- IFTAP (intraflagellar transport associated protein)
- AMH (anti-Mullerian hormone)
- KLHL15 (kelch like family member 15)
- C19orf81 (chromosome 19 open reading frame 81)
- HYKK (hydroxylysine kinase)
- ARHGAP35 (Rho GTPase activating protein 35)
- CHCHD7 (coiled-coil-helix-coiled-coil-helix domain containing 7)
- CBLC (Cbl proto-oncogene C)
- FGR (FGR proto-oncogene, Src family tyrosine kinase)
